Organism: Homo sapiens
Source: Harmonizome dataset HuBMAP ASCT+B Annotations
Set type: cell type
Association: gene-cell type associations from curated genetic association studies
Measurement: association by various assays and literature curation

Genes (10):
- BCL11B (BCL11 transcription factor B)
- CD34 (CD34 molecule)
- CD3E (CD3 epsilon subunit of T-cell receptor complex)
- CD5 (CD5 molecule)
- CD7 (CD7 molecule)
- GATA3 (GATA binding protein 3)
- MME (membrane metalloendopeptidase)
- PTCRA (pre T cell antigen receptor alpha)
- RAG2 (recombination activating 2)
- TCF7 (transcription factor 7)

Gene list: Thoracic thymus_CT1_double negative thymocyte 3
Link: http://purl.obolibrary.org/obo/CL_0009082
